Set: epithelial cell proliferation
Species: Homo sapiens
Database: Harmonizome dataset GO Biological Process Annotations 2015
Description: The multiplication or reproduction of epithelial cells, resulting in the expansion of a cell population. Epithelial cells make up the epithelium, the covering of internal and external surfaces of the body, including the lining of vessels and other small cavities. It consists of cells joined by small amounts of cementing substances. (Gene Ontology, GO_0050673)
Link: http://amigo.geneontology.org/amigo/term/GO:0050673
Set type: biological process

Genes (72):
ACVR2A, ACVRL1, ANGPT4, APOA1, AREG, BAX, BCL2L2, BMP4, BMPER, BTRC, C6orf89, CCND1, CD34, CDH13, CEBPB, CHUK, COL8A1, COL8A2, DLG1, EPHA2, EREG, ERN1, ESR1, FABP7, FAP,
FERMT1, FGF10, FGFR2, FOXN1, FSHB, FST, HMOX1, HNF1B, ID2, IL6, IRF6, ITGB1BP1, KIT, KLK8, KRT2, LGR4, LOXL2, MAPK1, MED1, MEF2C, MMP14, MTSS1, NCSTN, NKX3-1, NOX5,
NRARP, PDGFB, PPARD, PRKX, PROX1, PSEN1, PTCH1, RPS6KA1, SCARB1, SDR16C5, SEMA5A, SHH, SOX9, STAT6, TEK, TFAP2C, THAP1, TNF, TNFSF11, TP63, WNT16, WNT5A
